# RISC complex binding

Organism: Canis lupus familiaris
Source: Gene Ontology annotations
Aspect: molecular function
Evidence codes: IDA direct assay; IEA electronic annotation

Binding to a RISC complex.

Genes annotated directly (4):
- CSDE1 (cold shock domain containing E1): enables, IEA
- DHX9 (DExH-box helicase 9): enables, IEA
- RAN (RAN, member RAS oncogene family): enables, IDA PMID:19965479
- SND1 (staphylococcal nuclease and tudor domain containing 1): enables, IEA

Identifier: GO:1905172
Synonyms: RNA-induced silencing complex binding
Parent terms: is a ribonucleoprotein complex binding
